# Plantar hyperkeratosis

Organism: Homo sapiens
Source: Human Phenotype Ontology gene annotations

Hyperkeratosis affecting the sole of the foot.

Genes with this phenotype in their diseases (17):
- LAMB3 (laminin subunit beta 3): junctional epidermolysis bullosa, non-Herlitz type (OMIM:226650)
- KRT5 (keratin 5): Epidermolysis bullosa simplex with mottled pigmentation (ORPHA:79397, frequent); Autosomal dominant generalized epidermolysis bullosa simplex, intermediate form (ORPHA:79399, frequent); Localized epidermolysis bullosa simplex (ORPHA:79400, occasional)
- TRAPPC11 (trafficking protein particle complex subunit 11): Triple A syndrome (ORPHA:869, occasional)
- WRN (WRN RecQ like helicase): Werner syndrome (OMIM:277700, 1/1)
- USB1 (U6 snRNA biogenesis phosphodiesterase 1): poikiloderma with neutropenia (OMIM:604173, 3/3)
- RECQL4 (RecQ like helicase 4): Rothmund-Thomson syndrome type 2 (ORPHA:221016, occasional)
- KRT6A (keratin 6A): pachyonychia congenita 3 (OMIM:615726)
- KRT14 (keratin 14): Epidermolysis bullosa simplex with mottled pigmentation (ORPHA:79397, frequent); Autosomal dominant generalized epidermolysis bullosa simplex, intermediate form (ORPHA:79399, frequent); Localized epidermolysis bullosa simplex (ORPHA:79400, occasional)
- AAAS (aladin WD repeat nucleoporin): Triple A syndrome (ORPHA:869, occasional)
- WNT10A (Wnt family member 10A): odonto-onycho-dermal dysplasia (OMIM:257980, 3/10)
- GJA1 (gap junction protein alpha 1): autosomal dominant palmoplantar keratoderma and congenital alopecia (OMIM:104100, 1/1)
- GMPPA (GDP-mannose pyrophosphorylase A): Triple A syndrome (ORPHA:869, occasional)
- KRT6C (keratin 6C): palmoplantar keratoderma, nonepidermolytic, focal or diffuse (OMIM:615735)
- KRT9 (keratin 9): epidermolytic palmoplantar keratoderma, 1 (OMIM:144200)
- PLEC (plectin): Epidermolysis Bullosa Simplex 5D with Nail Dystrophy (OMIM:616487, 2/2)
- ANAPC1 (anaphase promoting complex subunit 1): Rothmund-Thomson syndrome type 1 (ORPHA:221008, occasional)
- COL17A1 (collagen type XVII alpha 1 chain): junctional epidermolysis bullosa, non-Herlitz type (OMIM:226650)

Further genes annotated to more specific terms (108):
AAGAB, ABCA12, ACD, ALOX12B, ALOXE3, AP1B1, AQP5, ASPRV1, ATP2A2, BRAF, CARD14, CAST, CCDC91, CD28, CERS3, CFTR, COG6, COL14A1, COL7A1, CSTA, CTC1, CTLA4, CTSC, CYP4F22, DKC1,
DSC2, DSG1, DSP, ENPP1, FERMT1, FGFR2, FIG4, GJB2, GJB3, GJB4, GJB6, GRHL2, HPGD, ITGB4, JUP, KANK2, KDSR, KLHL24, KLK11, KRAS, KRT1, KRT10, KRT16, KRT17, KRT2,
KRT6B, KRT83, LAMA3, LAMC2, LIPN, LORICRIN, LRP1, LSS, MAP2K1, MAP2K2, MBTPS2, MCOLN1, MMP1, MT-TS1, MTX2, NECTIN1, NHP2, NIPAL4, NLRP1, NOP10, NPM1, PARN, PDGFRB, PEPD, PERP,
PIGL, PIK3CA, PKP1, PNPLA1, POMP, PORCN, PTEN, RHBDF2, RSPO1, RTEL1, SASH1, SAT1, SDR9C7, SERPINB7, SLCO2A1, SLURP1, SMARCAD1, SNAP29, SRD5A3, STS, SULT2B1, TAT, TERC, TERT, TGM1,
TINF2, TNFRSF1B, TP63, TRPM4, TRPV3, TYMS, VPS33B, WRAP53

Identifier: HP:0007556
Synonyms: Plantar hyperkeratoses
Parent terms: is a Hyperkeratosis; is a Abnormality of the plantar skin of foot
Child terms with annotated genes: Palmoplantar hyperkeratosis (122)
